Organism: Drosophila melanogaster
Source: Alliance of Genome Resources curated wild-type expression

Genes expressed here (2):
- Obp57d (Odorant-binding protein 57d): (adult stage, in situ reporter) PMID:20637846
- Obp57e (Odorant-binding protein 57e): (adult stage, in situ reporter) PMID:20637846

Structure: prothoracic leg tarsal taste bristle 4s
Short taste bristle of tarsal segment 4 of the prothoracic leg. It is located distal to bristle 4c on the ventral tarsal segment 4. One is found on the medial side of the leg and one on the lateral side. It can respond to a range of sugars and some bitter compounds.
Identifier: FBbt:00048182
Parent terms: is a prothoracic leg tarsal taste bristle; part of tarsal segment 4
